plus-end-directed microtubule motor activity
Arabidopsis thaliana, Gene Ontology annotations

A motor activity that generates movement along a microtubule toward the plus end, driven by ATP hydrolysis.

Identifier: GO:0008574
Synonyms: ATP-dependent microtubule motor activity, plus-end-directed; ATP-dependent plus-end-directed microtubule motor activity; microtubule motor activity, plus-end-directed; plus-end-directed ATP-dependent microtubule motor activity
Parent terms: is a microtubule motor activity
Aspect: molecular function
Evidence codes: IBA biological aspect of ancestor; IDA direct assay

Genes annotated directly (1):
- FRA1 (P-loop containing nucleoside triphosphate hydrolases superfamily protein): enables, IDA PMID:21914648

Genes annotated directly: enables, IBA (9):
AT2G36200, AT3G45850, AT2G28620, AT1G18550, AT2G37420, ARK2, AT3G63480, ARK3, MRH2
